ADAMTS5
Homo sapiens, miEAA, miRTarBase mature

microRNAs (40):
hsa-miR-155-3p, hsa-miR-548h-3p, hsa-miR-548bb-3p, hsa-miR-548x-3p, hsa-miR-3685, hsa-miR-548ah-3p, hsa-miR-127-5p, hsa-miR-670-3p, hsa-miR-548j-3p, hsa-miR-5706, hsa-miR-7843-3p, hsa-miR-6128, hsa-miR-548aq-3p, hsa-miR-548ac, hsa-miR-384, hsa-miR-548z, hsa-miR-216a-3p, hsa-miR-548aj-3p, hsa-miR-4774-5p, hsa-miR-548d-3p, hsa-miR-4635, hsa-miR-4328, hsa-miR-548ae-3p, hsa-miR-1299, hsa-miR-875-3p,
hsa-miR-516b-5p, hsa-miR-3681-3p, hsa-miR-5582-3p, hsa-miR-98-5p, hsa-miR-27b-3p, hsa-miR-27a-3p, hsa-miR-1238-3p, hsa-miR-3148, hsa-miR-6124, hsa-miR-4490, hsa-miR-7-1-3p, hsa-miR-128-3p, hsa-miR-4782-5p, hsa-miR-1283, hsa-miR-548am-3p
